# calcium, potassium:sodium antiporter activity

Organism: Bos taurus
Source: Gene Ontology annotations
Aspect: molecular function
Evidence codes: IBA biological aspect of ancestor; IEA electronic annotation; TAS traceable author statement

Enables the transfer of a solute or solutes from one side of a membrane to the other according to the reaction: Ca2+(in) + K+(in) + Na+(out) = Ca2+(out) + K+(out) + Na+(in).

Genes annotated directly (1):
- SLC24A1 (solute carrier family 24 member 1): enables, TAS; IEA; IBA

Genes annotated directly: enables, IBA; IEA (4):
SLC24A4, SLC24A5, SLC24A3, SLC24A2

Identifier: GO:0008273
Parent terms: is a calcium:sodium antiporter activity; is a solute:potassium antiporter activity
